otx2
Homo sapiens, Harmonizome dataset GeneRIF Biological Term Annotations

orthodenticle homeobox 2. This gene encodes a member of the bicoid subfamily of homeodomain-containing transcription factors. The encoded protein acts as a transcription factor and plays a role in brain, craniofacial, and sensory organ development. The encoded protein also influences the proliferation and differentiation of dopaminergic neuronal progenitor cells during mitosis. Mutations in this gene cause syndromic microphthalmia 5 (MCOPS5) and combined pituitary hormone deficiency 6 (CPHD6). This gene is also suspected of having an oncogenic role in medulloblastoma. Alternative splicing results in multiple transcript variants encoding distinct isoforms. Pseudogenes of this gene are known to exist on chromosomes two and nine. [provided by RefSeq, Jul 2012] (NCBI Entrez Gene Database, 5015)

Set type: biological term
Association: gene-biological term associations from literature-supported statements describing functions of genes
Measurement: association by literature curation

Genes (20):
SIX1, HESX1, PRRX1, SOX2, TP53, MIR206, DCT, MYC, TLE4, MITF, GBX2, PAX6, SOX9, OTX2, BEST1, SIX6, TYR, VEGFA, OTX1, SAMD11
